collagen V binding
Mus musculus, Gene Ontology annotations

Binding to a type V collagen trimer.

Identifier: GO:0070052
Parent terms: is a collagen binding
Aspect: molecular function
Evidence codes: IBA biological aspect of ancestor; IDA direct assay; ISO sequence orthology

Genes annotated directly (5):
- 2300002M23Rik (RIKEN cDNA 2300002M23 gene): enables, IDA PMID:18757743
- Ecm2 (extracellular matrix protein 2, female organ and adipocyte specific): enables, IDA PMID:18757743; IBA
- Gpc1 (glypican 1): enables, ISO
- Hspg2 (perlecan (heparan sulfate proteoglycan 2)): enables, ISO
- Thbs1 (thrombospondin 1): enables, ISO
